negative regulation of transforming growth factor beta production (GO:0071635)
Homo sapiens, miEAA, GO Annotations indirect mature

microRNAs (26):
hsa-miR-4775, hsa-let-7g-5p, hsa-miR-200c-3p, hsa-miR-3662, hsa-miR-3941, hsa-miR-335-3p, hsa-miR-190a-3p, hsa-miR-4789-5p, hsa-miR-8485, hsa-miR-26b-5p, hsa-miR-329-3p, hsa-miR-140-3p, hsa-miR-362-3p, hsa-miR-200b-3p, hsa-miR-143-3p, hsa-miR-603, hsa-miR-4708-5p, hsa-miR-615-3p, hsa-miR-6088, hsa-miR-4770, hsa-miR-5011-5p, hsa-miR-377-3p, hsa-miR-1252-3p, hsa-miR-4789-3p, hsa-miR-1-3p,
hsa-miR-218-5p
